Organism: Homo sapiens
Source: Enrichr library lncHUB lncRNA Co-Expression
Set type: genes whose expression correlates most with the named gene across public RNA-seq samples
Resource: https://amp.pharm.mssm.edu/lnchub/

Genes (100):
- ACAP3 (ArfGAP with coiled-coil, ankyrin repeat and PH domains 3)
- ADAMTS13 (ADAM metallopeptidase with thrombospondin type 1 motif 13)
- ANKS3 (ankyrin repeat and sterile alpha motif domain containing 3)
- ANO8 (anoctamin 8)
- APBB3 (amyloid beta precursor protein binding family B member 3)
- APC2 (APC regulator of Wnt signaling pathway 2)
- ARHGAP33 (Rho GTPase activating protein 33)
- ARMC12 (armadillo repeat containing 12)
- ATAT1 (alpha tubulin acetyltransferase 1)
- ATP6V0E2 (ATPase H+ transporting V0 subunit e2)
- BRICD5 (BRICHOS domain containing 5)
- CASTOR3P (CASTOR family member 3, pseudogene)
- CIRBP (cold inducible RNA binding protein)
- CLCN6 (Cl-/H+ antiporter 6)
- CLIP3 (CAP-Gly domain containing linker protein 3)
- CRMP1 (collapsin response mediator protein 1)
- CRTC1 (CREB regulated transcription coactivator 1)
- DSCAML1 (DS cell adhesion molecule like 1)
- EME2 (essential meiotic structure-specific endonuclease subunit 2)
- FBXO44 (F-box protein 44)
- GDI1 (GDP dissociation inhibitor 1)
- GIGYF1 (GRB10 interacting GYF protein 1)
- GPR162 (G protein-coupled receptor 162)
- GPR173 (G protein-coupled receptor 173)
- GPSM1 (G protein signaling modulator 1)
- HIRIP3 (HIRA interacting protein 3)
- HSD11B1L (hydroxysteroid 11-beta dehydrogenase 1 like)
- KAT2A (lysine acetyltransferase 2A)
- KYAT1 (kynurenine aminotransferase 1)
- LHFPL4 (LHFPL tetraspan subfamily member 4)
- LRRC4B (leucine rich repeat containing 4B)
- LUC7L (LUC7 like)
- MAN2C1 (mannosidase alpha class 2C member 1)
- MAPK8IP1 (mitogen-activated protein kinase 8 interacting protein 1)
- MAST1 (microtubule associated serine/threonine kinase 1)
- MATCAP1 (microtubule associated tyrosine carboxypeptidase 1)
- MTSS2 (MTSS I-BAR domain containing 2)
- NCAM1 (neural cell adhesion molecule 1)
- NEURL4 (neuralized E3 ubiquitin protein ligase 4)
- NLGN2 (neuroligin 2)
- NOVA1 (NOVA alternative splicing regulator 1)
- NPIPA1 (nuclear pore complex interacting protein family member A1)
- NPIPA8 (nuclear pore complex interacting protein family member A8)
- NPIPA9 (nuclear pore complex interacting protein family member A9)
- NRBP2 (nuclear receptor binding protein 2)
- NRXN2 (neurexin 2)
- OLIG1 (oligodendrocyte transcription factor 1)
- OLIG2 (oligodendrocyte transcription factor 2)
- PCBP4 (poly(rC) binding protein 4)
- PCDHGA1 (protocadherin gamma subfamily A, 1)
- PCDHGA10 (protocadherin gamma subfamily A, 10)
- PCDHGA11 (protocadherin gamma subfamily A, 11)
- PCDHGA12 (protocadherin gamma subfamily A, 12)
- PCDHGA2 (protocadherin gamma subfamily A, 2)
- PCDHGA3 (protocadherin gamma subfamily A, 3)
- PCDHGA4 (protocadherin gamma subfamily A, 4)
- PCDHGA5 (protocadherin gamma subfamily A, 5)
- PCDHGA6 (protocadherin gamma subfamily A, 6)
- PCDHGA7 (protocadherin gamma subfamily A, 7)
- PCDHGA8 (protocadherin gamma subfamily A, 8)
- PCDHGA9 (protocadherin gamma subfamily A, 9)
- PCDHGB1 (protocadherin gamma subfamily B, 1)
- PCDHGB2 (protocadherin gamma subfamily B, 2)
- PCDHGB3 (protocadherin gamma subfamily B, 3)
- PCDHGB4 (protocadherin gamma subfamily B, 4)
- PCDHGB5 (protocadherin gamma subfamily B, 5)
- PCDHGB6 (protocadherin gamma subfamily B, 6)
- PCDHGB7 (protocadherin gamma subfamily B, 7)
- PCDHGC4 (protocadherin gamma subfamily C, 4)
- PCDHGC5 (protocadherin gamma subfamily C, 5)
- PCED1A (PC-esterase domain containing 1A)
- PDZD4 (PDZ domain containing 4)
- PHF21B (PHD finger protein 21B)
- POMT1 (protein O-mannosyltransferase 1)
- POU6F1 (POU class 6 homeobox 1)
- PRKRIP1 (PRKR interacting protein 1)
- PWWP3A (PWWP domain containing 3A, DNA repair factor)
- RGS11 (regulator of G protein signaling 11)
- RNF112 (ring finger protein 112)
- RUFY3 (RUN and FYVE domain containing 3)
- SAFB2 (scaffold attachment factor B2)
- SCNN1D (sodium channel epithelial 1 subunit delta)
- SGSM2 (small G protein signaling modulator 2)
- SH2B1 (SH2B adaptor protein 1)
- SHC2 (SHC adaptor protein 2)
- SLC25A27 (solute carrier family 25 member 27)
- SMARCD3 (SWI/SNF related BAF chromatin remodeling complex subunit D3)
- SNRNP70 (small nuclear ribonucleoprotein U1 subunit 70)
- SUGP2 (SURP and G-patch domain containing 2)
- TBKBP1 (TBK1 binding protein 1)
- TCEA2 (transcription elongation factor A2)
- TLCD5 (TLC domain containing 5)
- TMEM175 (transmembrane protein 175)
- TNK2 (tyrosine kinase non receptor 2)
- TTBK1 (tau tubulin kinase 1)
- TUBG2 (tubulin gamma 2)
- UNKL (unk like zinc finger)
- ZMAT1 (zinc finger matrin-type 1)
- ZNF821 (zinc finger protein 821)
- ZNF862 (zinc finger protein 862)

Gene set: LINC01786
